GO term: postganglionic parasympathetic fiber development
Species: Danio rerio
Database: Gene Ontology annotations
Description: The process whose specific outcome is the progression of the postganglionic portion of the parasympathetic fiber over time, from its formation to the mature structure. The parasympathetic fiber is one of the two divisions of the vertebrate autonomic nervous system. Parasympathetic nerves emerge cranially as pre ganglionic fibers from oculomotor, facial, glossopharyngeal and vagus and from the sacral region of the spinal cord. Most neurons are cholinergic and responses are mediated by muscarinic receptors. The parasympathetic system innervates, for example: salivary glands, thoracic and abdominal viscera, bladder and genitalia.
Identifier: GO:0021784
Parent terms: is a autonomic nervous system development; part of peripheral nervous system development; part of parasympathetic nervous system development
Aspect: biological process
Evidence codes: ISS sequence or structural similarity

Genes annotated directly (1):
- gdnfa (glial cell derived neurotrophic factor a): involved in, ISS
